ACVRL1
Homo sapiens, Harmonizome dataset PhosphoSitePlus Substrates of Kinases

activin A receptor type II-like 1. This gene encodes a type I cell-surface receptor for the TGF-beta superfamily of ligands. It shares with other type I receptors a high degree of similarity in serine-threonine kinase subdomains, a glycine- and serine-rich region (called the GS domain) preceding the kinase domain, and a short C-terminal tail. The encoded protein, sometimes termed ALK1, shares similar domain structures with other closely related ALK or activin receptor-like kinase proteins that form a subfamily of receptor serine/threonine kinases. Mutations in this gene are associated with hemorrhagic telangiectasia type 2, also known as Rendu-Osler-Weber syndrome 2. [provided by RefSeq, Jul 2008] (NCBI Entrez Gene Database, 94)

Link: http://www.ncbi.nlm.nih.gov/gene/94
Set type: kinase
Association: substrate-kinase associations from low-throughput or high-throughput phosphoproteomics data
Measurement: association by data aggregation

Genes (1):
- ENG (endoglin)
